Organism: Homo sapiens
Source: Probes & Drugs

Targets (4):
- BCL2 (BCL2 apoptosis regulator): biochemical pActivity 6.16
- BCL2A1 (BCL2 related protein A1): biochemical pActivity 6.17
- BCL2L1 (BCL2 like 1): biochemical pActivity 6.07
- MCL1 (MCL1 apoptosis regulator, BCL2 family member): biochemical pActivity 6.46

Compound: PD145800
